tRNA (cytidine-N3)-methyltransferase activity
Schizosaccharomyces pombe, Gene Ontology annotations

Catalysis of the reaction: a cytidine in tRNA + S-adenosyl-L-methionine = an N3-methylcytidine in tRNA + H+ + S-adenosyl-L-homocysteine.

Identifier: GO:0052735
Synonyms: S-adenosyl-L-methionine:tRNA (cytosine-3-)-methyltransferase activity; S-adenosyl-L-methionine:tRNA cytosine-3-methyltransferase activity; transfer ribonucleate cytosine 3-methyltransferase activity; tRNA (cytidine-3-)-methyltransferase activity; tRNA (cytosine 3)-methyltransferase activity; tRNA (cytosine-3-)-methyltransferase activity
Parent terms: is a tRNA (cytidine) methyltransferase activity
Aspect: molecular function
Evidence codes: IBA biological aspect of ancestor; IEA electronic annotation; IMP mutant phenotype

Genes annotated directly (2):
- trm140 (tRNA (cytosine) methyltransferase): enables, IMP PMID:27354703; IBA; IEA
- trm141 (actin binding methyltransferase): enables, IMP PMID:27354703; IEA
